Relations of Homo sapiens GRK4 in curated interaction databases, through Pathway Commons

GRK4 interacts with A2ML1 (BioGRID) [PMID 33961781]; ADRB2 (BioGRID) [PMID 8672451]; ANXA1 (IntAct/BioGRID) [PMID 32707033]; BCAR1 (BioGRID) [PMID 33001583]; BDKRB2 (HPRD) [PMID 11517230]; CALM1 (BioGRID/HPRD) [PMID 9092566]; CALM2 (BioGRID/HPRD) [PMID 9092566]; CALM3 (BioGRID/HPRD) [PMID 9092566]; CKAP5 (IntAct/BioGRID) [PMID 32707033]; DGKE (IntAct/BioGRID) [PMID 32707033]; E2F1 (BIND) [PMID 12808131]; FRK (IntAct/BioGRID) [PMID 32707033]; FSHR (BioGRID/HPRD) [PMID 10379886]; GRK6 (IntAct/BioGRID) [PMID 32707033, 33961781]; HNF4A (BIND) [PMID 14988562]; HSP90AA1 (BioGRID) [PMID 22939624]; HSP90AB1 (IntAct) [PMID 22939624]; IKBKG (IntAct/BioGRID) [PMID 20098747]; LACRT (IntAct/BioGRID) [PMID 32707033]; LRRC59 (IntAct/BioGRID) [PMID 32707033]; MAX (BIND) [PMID 12808131]; MTA1 (IntAct/BioGRID) [PMID 32707033]; MYC (BIND) [PMID 12808131]; NEDD4 (BioGRID) [PMID 19953087]; PER1 (BioGRID) [PMID 33961781].
GRK4 interacts with PHGDH (BioGRID) [PMID 36147463]; S100A7 (BioGRID) [PMID 33961781]; SERPINB3 (BioGRID) [PMID 33961781]; SERPINB4 (BioGRID) [PMID 33961781]; SFN (IntAct/BioGRID) [PMID 32707033]; SMPD2 (IntAct/BioGRID) [PMID 32707033]; SON (IntAct/BioGRID) [PMID 32707033]; SRRT (IntAct/BioGRID) [PMID 32707033]; STIP1 (BioGRID) [PMID 33961781]; TAF1 (BIND) [PMID 12808131]; TCERG1 (IntAct/BioGRID) [PMID 32707033]; TRMT61A (IntAct/BioGRID) [PMID 32707033]; TUBGCP3 (IntAct/BioGRID) [PMID 32707033].